Gene set: KYSE-520
Species: Homo sapiens
Database: Harmonizome dataset Klijn et al., Nat. Biotechnol., 2015 Cell Line Gene Expression Profiles
Description: disease: carcinoma, squamous cell (Cell Line Ontology, CLO_0007136)
Set type: cell line
Association: gene-cell line associations by differential expression of gene across cell lines
Measurement: gene expression by RNA-seq

High expression (500):
MRPS17, FIGNL1, EGFR, NDFIP2, NIPSNAP2, SPECC1L, USP14, SEC61G, CABIN1, F3, ZNF133, THOC1, RPL12, ORC6, PSME3IP1, LANCL2, POLR3F, NUP93, HYI, LOC100652894, CENPK, CTNNAL1, TMED7, MGME1, N4BP1,
MIF-AS1, MARCHF7, ARTN, PGGT1B, MIF, NUDT21, ESF1, XPO6, BORA, NDC80, DDT, TRMT6, MIR23AHG, VPS35, PSPH, SYCP2, REEP3, DDTL, TASP1, ITGA6, PCED1A, VOPP1, MCM8, KIF23, ZW10,
YES1, MYL12B, SLC36A1, BBS2, CSNK2A2, CTSV, ENOSF1, OGFOD1, TMED7-TICAM2, GPC1, NFATC2IP, SNAPC1, BCR, MYO1B, IDH3B, DHX35, MYH15, ARL13B, FBXL3, CFAP20, RFLNB, SLC4A11, ARFGEF2, L3MBTL1, GTF3C3,
SH2D5, ATG12, RBMS1, DNAJA2, PHKG2, UBE2L3, ANAPC15, DPM1, METTL4, TYMS, SEPTIN4, DUOX1, NAE1, GOT2, SCAND2P, PSMD14, PSMF1, USB1, BRD7, TAF1A, RBM26, CDC45, SRXN1, EIF5A2, POLR2C,
NDUFAF5, AP3S1, GADD45A, SHCBP1, CCT6A, ADISSP, HEATR3, ADAMTSL5, CKLF-CMTM1, TXN, CIAPIN1, PLCB4, KIF16B, TTPAL, BCAM, BOLA2, RFWD3, ZFP64, UCHL3, CKLF, SNX5, GTF2H3, CSNK2A1, LAMC2, CDC7,
SACK1D, DLG1, DIS3, LOC284023, NAXD, DIS3L, WNT3, OBI1, EXOC6B, RAET1G, FEM1C, CNEP1R1, LRTOMT, STX16, CPSF7, CCNH, LAMA3, SFN, DTD1, PYROXD2, GARIN1A, COL17A1, ALS2CL, MCTS2, MOB4,
SMARCB1, ZNF713, TOP3B, PTGR1, MAPK1, CSE1L, TBC1D23, COMMD10, HKDC1, TGM1, GINS3, PDP2, FADS3, RYR1, SZT2, MASTL, TRIM16L, LUZP1, BAD, IFT52, OLFML2A, LY6K, CHMP3, C22orf23, CENATAC,
SLC7A11, TIMM10, LIPA, NETO2, DDX60L, TBC1D2, MIR570, RANBP1, YDJC, ALDOA, AGAP11, IGFBP6, ABHD3, PHAF1, PRNP, CAPRIN2, LOC100288181, SNX33, HAT1, DYNC1LI2, ITPA, CD2BP2, RNF103-CHMP3, ADK, STX16-NPEPL1,
SLC2A11, CBX3P2, NIPAL1, CCDC85C, ATRN, RIN2, APLN, RBM7, RNF26, ATP6V1E1, DUSP7, CCDC112, IL20RB, NCKAP1, PSMA7, PAQR7, FCF1, WDR75, MAEA, MRGBP, ANXA2, NSFL1C, BMS1P20, KDM2A, SSRP1,
MBOAT2, CAMSAP2, HPSE, E2F4, AMIGO2, PYGL, LOC100507577, TYMSOS, HDIP1, DRAP1, POLA2, HACD2, CFAP20DC, LRRC42, L3HYPDH, DPH6-DT, YWHAB, SLC7A11-AS1, MTBP, MAP4K5, RTRAF, MED27, S100A2, SAMD8, ZWILCH,
TUBB6, PPIL2, SPTLC1, CFAP251, MAP2K4, HIBADH, AJUBA, METTL5, SOX15, SLC9A8, RGL4, TBCEL, POGLUT3, LONP2, DPYD, FTH1, HAUS2, PSMD7, AP5S1, TVP23C-CDRT4, CBL, INPPL1, CDRT4, CBX3, PET117,
PANK2, CLDND1, GANC, RYR3, FOSL1, ZNF70, B3GNT9, CBLB, DGCR8, SMC1B, MNMIP1, UFD1, NUP37, POLR2M, ZHX3, FMO4, IFIT2, ZDHHC18, LPCAT4, TRIP4, CES2, CHCHD2, DHRS4L2, PARP8, TCFL5,
COBLL1, SNORD31, SPON2, IFIT1, TPD52L2, OXTR, NXN, ZNF629, TAX1BP1, DLK2, PI4KAP2, TRIM36, TXNRD1, TM9SF4, TWSG1, RUFY2, COMMD6, ITPRID2, REXO2, ALCAM, CCDC18, KLF5, PLCB3, PCNA, LPIN3,
RASAL2, LTO1, SIAH1, WDR73, CRKL, OSER1, C1RL-AS1, SNORD49A, IRF3, DBF4B, SUMF2, TIPIN, KIF22, DNAAF9, STK39, XKR9, RELT, RDX, DHFR2, SNRPB, MCU, AMFR, MZT1, RCN2, PLD2,
XRN2, MTX3, SPRTN, CHD6, CMSS1, MPRIP, LOC100288637, CLUHP3, JAG2, CIP2A, ZDHHC8, MYL12A, HP1BP3, FANCI, GPD2, BCL2L13, FBXO27, MRPL40, SNAP29, TBC1D20, MPL, HERC4, ANKRD26, TRPC1, NIN,
PFKFB2, TTC8, MED15, SLX4IP, AASDHPPT, OLA1, ACTRT3, CWF19L1, ACVR1C, CUL5, CAMK2A, GP1BA, CFAP57, NOP56, NPAS1, RABGAP1, XRCC4, CLN5, MEIOC, STK35, PEX14, FEZ1, CIZ1, PJVK, DLG1-AS1,
EIF2AK2, AFAP1L1, ERCC2, CENPH, FERMT1, SGTB, ITFG1, AXL, XAB2, CSTF1, SNORD12B, RFX2, MYBL2, SLC25A28, ZC3H14, RNF111, DHRS7, G6PD, WDHD1, DENND2C, CGREF1, ATP10D, AKR1C3, CC2D2B, COX15,
HR, RECQL, CEP164, MIRLET7D, NPEPL1, PTPN9, PGD, MTHFD1, C1orf116, INO80E, SLC15A2, ERBIN, ZFC3H1, NEDD4, FER, ZCRB1, BCAS4, ID1, TMX2, NUMBL, SPMIP4, CMAS, ABCA11P, NDUFS8, SNORD57,
LRRC8D, KIF14, SDHAP2, OTUD1, GLA, IFIT3, NRXN2, LAMB3, CMYA5, SNORD86, PIP4K2C, LAMTOR1, NUP107, TRIM16, B4GALT4, RBP5, TENT4B, ZNF618, COL16A1, SETD1A, SLC37A2, PALS1, ERP44, PER3, MIR4517,
AP3B1, GSDME, AURKA, DHDH, FAM111A, COL4A4, PIF1, PKP4, FADS1, VAMP3, RAB22A, ZWINT, FTO, PPME1, SET, SPC25, SLC35G1, CTBS, TMEM50A, OCRL, RGS20, SCRN3, KLHL35, TMEM17, CDH3

Low expression (675):
DRC4, SLC25A20, AAMP, FAM117B, MCM3AP, LOC440600, C2orf69, SMARCAL1, TBL1X, RPL37A, MCM3AP-AS1, NDUFS1, TTLL1, ARIH2OS, THTPA, WASH7P, URAHP, WAS, MAIP1, SCO2, PNKD, C11orf16, AOX2P, CNNM3, PABIR1,
SUMO1, METTL21A, RWDD2B, LOC401010, IRF7, RABL2B, INMT-MINDY4, ALG12, ABHD17B, H3P6, TRABD, GCSHP3, CCDC81, SUMO1P3, PIM3, MINDY4, NIF3L1, NARF, NUDT4, TLR9, KANSL1L, TRAK2, ZFAND5, ZFHX2, CCDC74A,
RPL23AP82, PIKFYVE, MLLT10, GCAT, MGRN1, ORC2, ZBED4, MOB3A, LOC283887, LMBR1L, ZNF2, CYP20A1, SPATA2L, RFK, NUDT4B, LOC399815, LOC100506679, DENND4C, RBM23, INO80D, BCDIN3D, SLC12A5, TMEM131, HDHD2, ARIH2,
PRDM12, BRD1, NDUFB10, PIGH, NDUFB3, NCAPH2, VIL1, GAN, CYTH1, ZC3H10, YBEY, H2BC13, CFLAR, DENND6B, CBLN3, TYW2, DNAJC30, PPIL3, LINC00235, RPE, SLC2A5, CEPT1, SLC4A1, PPP6R2, LINC01011,
ZBTB44, MARF1, AKAP17A, CHKB-DT, XRCC5, CHMP4A, CRELD2, POTEKP, CACNA1I, IL17RB, FAAP100, FSCN2, STRADB, RFX3, BCDIN3D-AS1, SBF1, LOC728323, TRIM27, CREB1, CCZ1B, BZW1, LAMTOR5, ALDH7A1, METTL9, ZNF608,
TCAP, RARB, HYCC2, PRDM10-DT, ABHD16A, KDM4C, WDR12, SNAPC3, CFLAR-AS1, GTF2IRD2P1, NTHL1, PLGRKT, CCDC167, CBY1, LOC441242, SLC25A45, CMC2, CIAO1, PGPEP1, PTPN7, RPEL1, PPIL6, H2AC15, RRAGA, ZBED1,
RGS14, PYCR1, CACNA1C, TKTL1, FHIT, TYW1, TMEM187, VGLL4, PTPRN, PRDM10, RPL23AP7, FASTKD2, GRAMD4, DIP2A, NFKBIE, RIBC1, CCDC154, C6orf52, RRN3P3, CPLANE2, CD4, TSPAN18, ABCA17P, RAB40B, PEX39,
PTAR1, SRP14-DT, FAM107B, CCDC117, TYW5, SNORA20, MRAP, C9orf40, SHROOM2, DNAAF8, SNAI3-AS1, COX14, DPM3, SNX29, RNF5, EFCAB12, KLB, MIR4639, AGPAT3, GPAT4, TADA2B, ZNF76, RSPH1, CDC34, C9orf85,
SEMA3G, BTBD9, DHRSX, NPIPA3, RGL3, RXRB, SOX4, SLC44A4, MKNK2, UBN2, ZSWIM4, PDCL3, FZD5, HSPA6, CRAT, ZNF674, ZNF813, ANKRD39, MAGIX, ZNF596, IFNAR1, ANO7, GNG7, MAD2L1BP, WASHC2A,
ZFR2, TMEM150A, ALS2, KDM5C, TPGS1, ANKRD23, ARSA, SELENOO, KCNN3, KLF9, UBQLN2, RTN4IP1, ADM5, DCHS1, GPANK1, QTGAL, GTPBP1, FLJ44635, PKD1L2, DEPTOR, TNFSF12-TNFSF13, LINC00663, ACTR1B, VARS1, HLA-DMB,
DNAH10, ZNF524, SELENOM, TMUB1, CIAO3, QRSL1, NFRKB, ARID5A, TRIM24, YPEL2, PHACTR1, IDH2, SH3BGR, KASH5, CHDH, TBCCD1, RASAL1, SLC25A6, C9orf72, CCDC30, RAB40C, NOMO3, PLIN2, LSM2, STARD3,
ZNF765, LOC100507554, LYRM9, PDPK1, MRPL54, AQP1, ANKRD54, ZNF575, ZBED3, THEM4, CAAP1, TMEM106A, MYADML2, LINC01128, RAB4A, SPIN2A, TMEM50B, ZNF300, GALM, FAM50A, TLE3, VPS26C, ESAM, ARL5B, NARF-IT1,
OGFOD3, CFAP410, R3HDM4, TCEANC, JMJD6, CBX8, SMAD5-AS1, PHF8, CNOT11, SPHAR, LOC100093631, CHMP6, RSU1, FOCAD, TMEM63A, DMAC1, SCARNA2, IL10RB-DT, ZNF610, LINC00662, BICDL3P, C1orf162, RNU7-1, GUSB, CCDC107,
ST6GAL1, KCND1, PLEKHM3, HS1BP3, LOC643387, MAFG-AS1, RBFOX3, KCTD18, CA9, MRPL14, LMF2, CDC37L1, CEP78, ACAA2, XBP1, MAP1LC3B2, CCDC22, NPIPA2, SEC16B, ANAPC11, ZKSCAN3, ERN1, RRP8, MIR1281, SLC66A3,
LRTM3, SGO2, IDH1-AS1, ZNF100, KIAA0513, FXN, ECH1, ZNF322, STK40, CABP7, NSUN6, GGA1, COQ10A, VKORC1L1, LOC100505564, LOC729088, MPST, RALGAPA1, RINL, ATP7A, LOC100287015, UCN, CYB561D2, FOXP3, DNASE1,
CARHSP1, ATP8B5P, ZNF726, MTFP1, C2orf76, LOC100506596, FN3KRP, STAM, SNORA14B, VPS28, ZNF75D, POFUT3, MEIOB, LOC283335, EIF4EBP1, SPIRE2, PPP1R3B, ZNF461, FLVCR1-DT, CORO7-PAM16, CCNI2, LAPTM5, ZNF263, DIAPH2, C1orf159,
NDST2, PIAS4, THAP8, ZNF41, THUMPD1, C19orf73, RANBP2, GEMIN2P2, FOXO4, ZNF613, CMA1, ZSCAN32, DRC2, AKAP3, BLOC1S5, RNA28S5, HES6, BBC3, USPL1, SSBP3, SLC8A2, PRMT2, TBCC, PRDX2, H3C10,
GLYR1, MPC1, FAHD2CP, BCL2L15, CLYBL, SLC39A3, FOXP1, LOC90784, SMC5, AP4M1, ZNF253, ELK1, FLJ22184, KLHDC9, IGBP1, IFT20, LDAH, YIPF3, FMC1, EEF1B2, TRIM26, BAG6, MORF4L2-AS1, CARF, FOXO1,
BLTP3A, SOWAHD, ALKBH4, GNPAT, TIMM17B, TOM1, NAA80, CCNB3, H2BC6, ARPC2, SPIN2B, STARD7, C2, PTPN18, MISFA, CTPS2, LOC100506746, LOC554206, OCEL1, DNAL4, PPP1R2B, CARNMT1, MADD, REPIN1, NDUFA6,
TST, DAXX, CLCC1, P4HB, MIR4641, PI4KB, PGAP3, DCAF11, H2AC17, SPATA6L, TSGA13, LOC100130331, USP2, NACA4P, NAA60, DENND10P1, LINC00310, RPS6, ATP6V1C2, BANP, FOXP4, URB1, TNFSF13, IFT27, MIR4800,
DOT1L, QTMAN, LRRC73, PNRC1, CCT6A2P, SLC39A7, LOC100289098, RIC1, NOL10, FBXO10, DNAJC4, ATP13A2, DOP1B, RPL23AP53, ZNF506, RCL1, GLIS3, H2AX, MXD4, GPR179, MEI1, TMEM248, NUDT3, MTLN, GEMIN8,
TRDMT1, CCNP, SOD2, POTEI, ZNF761, ADAT3, MAP1LC3A, CTR9, ABCD1, PSPN, GTF2H2C, MBTPS1, SCAF4, PXK, ZNF616, SMG1P1, ACER2, PCK2, ENDOV, SPTSSA, PEX6, CAT, PCNT, SELENOP, MTHFD1L,
CACNA1A, PDIA6, CANT1, ANO8, C16orf86, P4HTM, CDK20, MTMR14, ZBTB45, ZFYVE28, GRAMD1B, CDPF1, LINC01560, TNFRSF18, MRPS5, RSBN1, KCNRG, CORO7, GDAP2, RPS19BP1, NOP58, FLYWCH2, ZNF672, UQCR10, CBX4,
FAAHP1, E4F1, ZMAT5, PRKX, LOC100505549, TRIAP1, MLLT6, NPIPA1, VWA5A, LOC338667, RPS10P7, PIN4, H2BC15, MCRIP1, METTL25, SMC5-DT, SLC35B2, NBEAL1, MBLAC1, TMEM45B, AARS2, MLST8, ATXN7L1, MAML3, POLRMT,
DEXI, TMEM229B, TMPRSS6, ZNF416, PPP5D1P, MIR4647, CCDC57, PYM1, FES, PELI2, PCCB, NPRL2, C1QTNF6, ACACB, GTPBP6, ZBTB20, PNPLA7, SRRM2-AS1, GORASP1, PUM2, MED12, PITPNC1, RGL2, BFSP2, ACVR2B-AS1,
LOC100506634, PSMG3-AS1, KLHL9, CHD5, USP4, SRD5A3, KCNH2, KSR1, TRIM2, CEP131, LRRC45, POTEJ, MLYCD, TUBGCP6, LOC143666, VMA12, DISP1, TECPR1, VPS9D1, UHRF2, CCDC124, TBC1D7, MIR4723, SLC5A3, TRAPPC8,
CFAP221, ACADS, RNF41, HCG18, ABCA3, ZNG1E, ZNF134, RAB17, OTUB2, PAXIP1-AS2, FAM8A1, FAM234A, TYMP, FAAH, TAF1B, BLOC1S1-RDH5, ULK4, LINC00999, DET1, LMLN, PLAA, GGN, ZNF420, MYO7A, ETFDH
